Disease: Verheij Syndrome
Species: Rattus norvegicus
Database: Rat Genome Database disease ontology annotations
Identifier: DOID:9003952
Synonyms: 8Q24.3 MICRODELETION SYNDROME; chromosome 8q24.3 deletion syndrome; INTELLECTUAL DISABILITY-CARDIAC ANOMALIES-SHORT STATURE-JOINT LAXITY SYNDROME; PUF60-RELATED DISORDER; VRJS
Parent terms: is a bone development disease; is a syndrome; is a Facies; is a Growth Disorders; is a Multiple Abnormalities; is a Psychomotor Disorders; is a Craniofacial Abnormalities
Evidence codes: ISO sequence orthology

Genes annotated directly (1):
- Puf60 (poly-U binding splicing factor 60): ISO from OMIM; ISO from ClinVar PMID:18059478
